regulation of metal ion transport
Xenopus laevis, Gene Ontology annotations

Any process that modulates the frequency, rate, or extent of metal ion transport. Metal ion transport is the directed movement of metal ions, any metal ion with an electric charge, into, out of or within a cell, or between cells, by means of some agent such as a transporter or pore.

Identifier: GO:0010959
Parent terms: is a regulation of monoatomic ion transport
Regulates: regulates metal ion transport
Child terms with annotated genes: regulation of sodium ion transport (7); regulation of potassium ion transport (4); regulation of calcium ion transport (15)
Aspect: biological process
Evidence codes: IEA electronic annotation

Genes annotated directly (1):
- nos1.L (nitric oxide synthase 1 L homeolog): acts upstream of or within, IEA

Further genes annotated to more specific terms (26):
- aplnr.L (apelin receptor L homeolog)
- aplnr.S (apelin receptor S homeolog)
- fgf13.L (fibroblast growth factor 13 L homeolog)
- fkbp1a.L (FKBP prolyl isomerase 1A L homeolog)
- fkbp1b.S (FKBP prolyl isomerase 1B S homeolog)
- fmr1.L (fragile X messenger ribonucleoprotein 1 L homeolog)
- fmr1.S (fragile X messenger ribonucleoprotein 1 S homeolog)
- kcnab2.L (potassium channel, voltage gated subfamily A regulatory beta subunit 2 L homeolog)
- kcng3.L (potassium channel, voltage gated modifier subfamily G, member 3 L homeolog)
- kcng3.S (potassium channel, voltage gated modifier subfamily G, member 3 S homeolog)
- kcnk16.L (potassium channel, two pore domain subfamily K, member 16 L homeolog)
- kcns1.L (potassium voltage-gated channel, modifier subfamily S, member 1 L homeolog)
- nedd4l.L (NEDD4 like E3 ubiquitin protein ligase L homeolog)
- nedd4l.S (NEDD4 like E3 ubiquitin protein ligase S homeolog)
- nkain1.L (Sodium/potassium transporting ATPase interacting 1 L homeolog)
- nkain4.L (Sodium/potassium transporting ATPase interacting 4 L homeolog)
- nkain4.S (Sodium/potassium transporting ATPase interacting 4 S homeolog)
- orai1.S (ORAI calcium release-activated calcium modulator 1 S homeolog)
- pln.L (phospholamban L homeolog)
- pln.S (phospholamban S homeolog)
- saraf.L (store-operated calcium entry-associated regulatory factor L homeolog)
- saraf.S (store-operated calcium entry-associated regulatory factor S homeolog)
- tesc.L (tescalcin L homeolog)
- tmem38a.L (transmembrane protein 38A L homeolog)
- tmem38b.L (transmembrane protein 38B L homeolog)
- tmem38b.S (transmembrane protein 38B S homeolog)
